Transcription factor: SUPT5H (SPT5 homolog, DSIF elongation factor subunit) (part 4 of 4)
Species: Homo sapiens
Database: TFLink, small- and large-scale evidence

Targets, continued:
SLC16A2, SLC16A3, SLC16A4, SLC16A5, SLC16A6, SLC16A7, SLC16A9, SLC17A5, SLC17A7, SLC17A9, SLC18B1, SLC19A1, SLC19A2, SLC1A1, SLC1A3, SLC1A4, SLC1A5, SLC1A6, SLC20A1, SLC20A2, SLC22A11, SLC22A15, SLC22A17, SLC22A23, SLC22A31,
SLC22A4, SLC22A5, SLC23A1, SLC23A2, SLC23A3, SLC24A1, SLC25A1, SLC25A10, SLC25A11, SLC25A12, SLC25A13, SLC25A14, SLC25A15, SLC25A16, SLC25A17, SLC25A19, SLC25A20, SLC25A21, SLC25A22, SLC25A23, SLC25A24, SLC25A25, SLC25A26, SLC25A27, SLC25A28,
SLC25A29, SLC25A3, SLC25A30, SLC25A32, SLC25A33, SLC25A35, SLC25A36, SLC25A37, SLC25A38, SLC25A39, SLC25A4, SLC25A40, SLC25A42, SLC25A43, SLC25A44, SLC25A45, SLC25A46, SLC25A48, SLC25A5, SLC25A51, SLC25A53, SLC25A6, SLC26A10P, SLC26A11, SLC26A2,
SLC26A5, SLC26A6, SLC27A1, SLC27A2, SLC27A3, SLC27A4, SLC27A5, SLC27A6, SLC29A1, SLC29A2, SLC29A3, SLC29A4, SLC2A1, SLC2A11, SLC2A13, SLC2A3, SLC2A4, SLC2A4RG, SLC2A5, SLC2A6, SLC2A8, SLC2A9, SLC30A1, SLC30A3, SLC30A4,
SLC30A5, SLC30A6, SLC30A7, SLC30A9, SLC31A1, SLC31A2, SLC33A1, SLC33A2, SLC34A3, SLC35A1, SLC35A2, SLC35A3, SLC35A4, SLC35A5, SLC35B1, SLC35B2, SLC35B3, SLC35B4, SLC35C1, SLC35D1, SLC35D2, SLC35D4, SLC35E1, SLC35E2A, SLC35E2B,
SLC35E3, SLC35E4, SLC35F2, SLC35F3, SLC35F5, SLC35F6, SLC35G1, SLC35G2, SLC35H1, SLC36A1, SLC36A4, SLC37A1, SLC37A2, SLC37A3, SLC38A1, SLC38A10, SLC38A12, SLC38A2, SLC38A5, SLC38A6, SLC38A7, SLC38A9, SLC39A1, SLC39A10, SLC39A11,
SLC39A13, SLC39A14, SLC39A3, SLC39A4, SLC39A5, SLC39A6, SLC39A7, SLC39A8, SLC39A9, SLC3A2, SLC40A1, SLC41A1, SLC41A2, SLC41A3, SLC43A1, SLC43A2, SLC43A3, SLC44A1, SLC44A2, SLC44A3, SLC44A4, SLC45A1, SLC45A2, SLC45A3, SLC45A4,
SLC46A1, SLC46A3, SLC47A1, SLC48A1, SLC49A3, SLC49A4, SLC4A10, SLC4A11, SLC4A1AP, SLC4A2, SLC4A3, SLC4A4, SLC4A7, SLC4A8, SLC50A1, SLC51A, SLC52A2, SLC52A3, SLC5A10, SLC5A12, SLC5A2, SLC5A3, SLC5A6, SLC60A1, SLC60A2,
SLC61A1, SLC66A1, SLC66A2, SLC66A3, SLC67A1, SLC67A2, SLC68A1, SLC6A15, SLC6A17, SLC6A4, SLC6A6, SLC6A8, SLC6A9, SLC71A1, SLC71A2, SLC71A3P, SLC75A1, SLC7A1, SLC7A11, SLC7A2, SLC7A3, SLC7A5, SLC7A6, SLC7A6OS, SLC7A7,
SLC7A8, SLC8B1, SLC9A1, SLC9A2, SLC9A5, SLC9A6, SLC9A7, SLC9A8, SLC9A9, SLC9B1, SLC9B2, SLC9D1, SLCO1C1, SLCO3A1, SLCO4A1, SLCO5A1, SLF1, SLF2, SLFN11, SLFN12, SLFN5, SLFNL1, SLIRP, SLIRP-OT1, SLK,
SLMAP, SLPI, SLTM, SLU7, SLX4, SLX4IP, SLX9, SMAD1, SMAD2, SMAD3, SMAD4, SMAD5, SMAD6, SMAD7, SMAGP, SMAP1, SMAP2, SMARCA1, SMARCA2, SMARCA4, SMARCA5, SMARCAD1, SMARCAL1, SMARCB1, SMARCC1,
SMARCC2, SMARCD1, SMARCD2, SMARCD3, SMARCE1, SMC1A, SMC1B, SMC2, SMC3, SMC4, SMC5, SMC6, SMCHD1, SMCO4, SMCR8, SMDT1, SMG1, SMG5, SMG6, SMG7, SMG8, SMG9, SMIM1, SMIM10, SMIM10L1,
SMIM10L2A, SMIM10L2B, SMIM12, SMIM13, SMIM14, SMIM15, SMIM18, SMIM19, SMIM20, SMIM26, SMIM29, SMIM30, SMIM36, SMIM7, SMIM8, SMIM9, SMKR1, SMN1, SMNDC1, SMO, SMOC1, SMOX, SMPD1, SMPD2, SMPD3,
SMPD4, SMPDL3A, SMPDL3B, SMS, SMTN, SMTNL2, SMU1, SMUG1, SMURF1, SMURF2, SMYD2, SMYD3, SMYD4, SMYD5, SNAI1, SNAI2, SNAI3, SNAP23, SNAP25, SNAP29, SNAP47, SNAPC1, SNAPC2, SNAPC3, SNAPC4,
SNAPC5, SNAPIN, SNCA, SNCG, SND1, SNED1, SNF8, SNIP1, SNN, SNPH, SNRK, SNRNP200, SNRNP25, SNRNP27, SNRNP35, SNRNP40, SNRNP48, SNRNP70, SNRPA, SNRPA1, SNRPB, SNRPB2, SNRPC, SNRPD1, SNRPD2,
SNRPD3, SNRPE, SNRPF, SNRPG, SNRPN, SNTA1, SNTB1, SNTB2, SNU13, SNUPN, SNURF, SNW1, SNX1, SNX10, SNX11, SNX12, SNX13, SNX14, SNX15, SNX16, SNX17, SNX18, SNX19, SNX2, SNX21,
SNX22, SNX24, SNX25, SNX27, SNX29, SNX3, SNX30, SNX33, SNX4, SNX5, SNX6, SNX7, SNX8, SNX9, SOAT1, SOBP, SOCS1, SOCS2, SOCS3, SOCS4, SOCS5, SOCS6, SOCS7, SOD1, SOD2,
SOHLH2, SON, SORBS1, SORBS2, SORBS3, SORD, SORL1, SORT1, SOS1, SOS2, SOST, SOSTDC1, SOWAHB, SOWAHC, SOWAHD, SOX11, SOX12, SOX13, SOX15, SOX17, SOX18, SOX2, SOX6, SOX7, SOX8,
SOX9, SP1, SP100, SP110, SP140, SP140L, SP2, SP3, SP4, SP5, SP6, SP7, SP8, SP9, SPA17, SPAAR, SPACA5, SPACA6, SPACA9, SPAG1, SPAG16, SPAG17, SPAG4, SPAG5, SPAG6,
SPAG7, SPAG8, SPAG9, SPARC, SPART, SPAST, SPATA1, SPATA12, SPATA13, SPATA17, SPATA2, SPATA20, SPATA24, SPATA2L, SPATA32, SPATA33, SPATA4, SPATA6, SPATA6L, SPATA7, SPATC1L, SPATS2, SPATS2L, SPC24, SPC25,
SPCS1, SPCS2, SPCS3, SPDL1, SPDYA, SPDYC, SPECC1, SPECC1L, SPEF1, SPEF2, SPEG, SPEN, SPESP1, SPG11, SPG21, SPG7, SPHK1, SPHK2, SPIB, SPICE1, SPIDR, SPIN1, SPIN2B, SPIN3, SPIN4,
SPINDOC, SPINK2, SPINK5, SPINT1, SPINT2, SPIRE1, SPIRE2, SPMAP2L, SPMIP1, SPMIP10, SPMIP4, SPMIP5, SPMIP6, SPMIP8, SPN, SPNS1, SPNS2, SPOCD1, SPOCK3, SPON1, SPON2, SPOP, SPOPL, SPOUT1, SPPL2A,
SPPL2B, SPPL3, SPR, SPRED1, SPRED2, SPRED3, SPRING, SPRR2G, SPRTN, SPRY1, SPRY2, SPRY4, SPRYD3, SPRYD4, SPRYD7, SPSB1, SPSB2, SPSB3, SPSB4, SPTA1, SPTAN1, SPTB, SPTBN1, SPTBN2, SPTBN4,
SPTBN5, SPTLC1, SPTLC2, SPTLC3, SPTSSA, SPTSSB, SPTY2D1, SQLE, SQOR, SQSTM1, SRA1, SRBD1, SRC, SRCAP, SRCIN1, SRD5A1, SRD5A2, SRD5A3, SREBF1, SREBF2, SREK1, SREK1IP1, SRF, SRFBP1, SRGAP1,
SRGAP2, SRGAP2B, SRGAP2C, SRGAP3, SRGN, SRI, SRM, SRP14, SRP19, SRP54, SRP68, SRP72, SRP9, SRPK1, SRPK2, SRPK3, SRPRA, SRPRB, SRPX, SRPX2, SRR, SRRD, SRRM1, SRRM2, SRRM3,
SRRM5, SRRT, SRSF1, SRSF10, SRSF11, SRSF2, SRSF3, SRSF4, SRSF5, SRSF6, SRSF7, SRSF8, SRSF9, SRXN1, SS18, SS18L1, SS18L2, SSB, SSBP1, SSBP2, SSBP3, SSBP4, SSC4D, SSC5D, SSH1,
SSH2, SSH3, SSNA1, SSR1, SSR2, SSR3, SSR4, SSRP1, SSTR2, SSU72, SSX1, SSX2IP, ST13, ST18, ST20, ST3GAL1, ST3GAL2, ST3GAL3, ST3GAL4, ST3GAL5, ST3GAL6, ST6GAL1, ST6GALNAC2, ST6GALNAC3, ST6GALNAC4,
ST6GALNAC6, ST7, ST7L, ST8SIA1, ST8SIA4, ST8SIA6, STAC, STAC3, STAG1, STAG2, STAG3, STAM, STAM2, STAMBP, STAMBPL1, STAP1, STAP2, STARD10, STARD13, STARD3, STARD3NL, STARD4, STARD5, STARD6, STARD7,
STARD8, STARD9, STAT1, STAT2, STAT3, STAT4, STAT5A, STAT5B, STAT6, STAU1, STAU2, STC2, STEAP1, STEAP1B, STEAP2, STEAP3, STEAP4, STEEP1, STIL, STIM1, STIM2, STIMATE, STIMATE-MUSTN1, STING1, STIP1,
STK10, STK11, STK11IP, STK16, STK17A, STK17B, STK24, STK25, STK26, STK3, STK31, STK32C, STK33, STK35, STK36, STK38, STK38L, STK4, STK40, STKLD1, STMN1, STMN3, STMP1, STN1, STOM,
STOML1, STOML2, STON2, STOX1, STOX2, STPG1, STPG2, STPG4, STRA6, STRADA, STRADB, STRAP, STRBP, STRIP1, STRIP2, STRN, STRN3, STRN4, STT3A, STT3B, STUB1, STX10, STX11, STX12, STX16,
STX16-NPEPL1, STX17, STX18, STX1A, STX1B, STX2, STX3, STX4, STX5, STX6, STX7, STX8, STXBP1, STXBP2, STXBP3, STXBP4, STXBP5, STXBP6, STYK1, STYX, STYXL1, SUB1, SUCLA2, SUCLG1, SUCLG2,
SUCO, SUDS3, SUFU, SUGCT, SUGP1, SUGP2, SUGT1, SULT1A1, SULT1A2, SULT2B1, SULT4A1, SULT6B1, SUMF1, SUMF2, SUMO1, SUMO2, SUMO3, SUN1, SUN2, SUN3, SUOX, SUPT16H, SUPT20H, SUPT3H, SUPT4H1,
SUPT5H, SUPT6H, SUPT7L, SUPV3L1, SURF1, SURF2, SURF4, SURF6, SUSD2, SUSD3, SUSD6, SUV39H1, SUV39H2, SUZ12, SV2A, SVBP, SVEP1, SVIL, SVIP, SVOPL, SWAP70, SWI5, SWT1, SYAP1, SYBU,
SYCE1, SYCE1L, SYCE2, SYCE3, SYCP1, SYCP2, SYCP2L, SYDE1, SYDE2, SYF2, SYK, SYMPK, SYN1, SYN2, SYN3, SYNC, SYNCRIP, SYNE1, SYNE2, SYNE3, SYNE4, SYNGAP1, SYNGR1, SYNGR2, SYNGR3,
SYNGR4, SYNJ1, SYNJ2, SYNJ2BP, SYNJ2BP-COX16, SYNM, SYNPO, SYNPO2, SYNPO2L, SYNRG, SYP, SYPL1, SYPL2, SYS1, SYS1-DBNDD2, SYT1, SYT11, SYT12, SYT17, SYT3, SYT5, SYT7, SYTL1, SYTL2, SYTL4,
SYVN1, SZRD1, SZT2, TAB1, TAB2, TAB3, TACC1, TACC2, TACC3, TACO1, TADA1, TADA2B, TADA3, TAF1, TAF10, TAF11, TAF11L12, TAF12, TAF13, TAF15, TAF1A, TAF1B, TAF1C, TAF1D, TAF2,
TAF3, TAF4, TAF4B, TAF5, TAF5L, TAF6, TAF6L, TAF7, TAF8, TAF9, TAF9B, TAFA2, TAFA5, TAFAZZIN, TAGAP, TAGLN, TAGLN2, TAL1, TALDO1, TAMALIN, TAMM41, TANC1, TANGO2, TANGO6, TANK,
TAOK1, TAOK2, TAOK3, TAP1, TAP2, TAPBP, TAPBPL, TAPT1, TARBP1, TARBP2, TARDBP, TARS1, TARS2, TARS3, TAS1R1, TAS1R3, TAS2R14, TAS2R46, TAS2R50, TASL, TASOR, TASOR2, TASP1, TATDN1, TATDN2,
TATDN3, TAX1BP1, TAX1BP3, TBC1D1, TBC1D10A, TBC1D10B, TBC1D10C, TBC1D12, TBC1D13, TBC1D14, TBC1D15, TBC1D16, TBC1D17, TBC1D19, TBC1D2, TBC1D20, TBC1D22A, TBC1D22B, TBC1D23, TBC1D24, TBC1D25, TBC1D2B, TBC1D30, TBC1D31, TBC1D32,
TBC1D4, TBC1D5, TBC1D7, TBC1D8, TBC1D8B, TBC1D9, TBC1D9B, TBCA, TBCB, TBCC, TBCCD1, TBCD, TBCE, TBCEL, TBCK, TBK1, TBKBP1, TBL1X, TBL1XR1, TBL2, TBL3, TBP, TBPL1, TBX1, TBX18,
TBX21, TBX3, TBX6, TBXA2R, TBXAS1, TC2N, TCAF1, TCAF2C, TCAIM, TCAP, TCEA1, TCEA2, TCEA3, TCEAL1, TCEAL3, TCEAL4, TCEAL8, TCEAL9, TCEANC, TCEANC2, TCERG1, TCF12, TCF15, TCF19, TCF20,
TCF24, TCF25, TCF3, TCF4, TCF7, TCF7L1, TCF7L2, TCFL5, TCHP, TCIM, TCIRG1, TCN2, TCOF1, TCP1, TCP11L1, TCP11L2, TCTA, TCTN1, TCTN2, TCTN3, TDG, TDH, TDP1, TDP2, TDRD3,
TDRD7, TDRD9, TDRKH, TDRP, TEAD1, TEAD2, TEAD3, TEAD4, TEC, TECPR1, TECPR2, TECR, TEDC1, TEDC2, TEF, TEFM, TEKTIP1, TELO2, TEN1, TENM2, TENM3, TENT2, TENT4A, TENT4B, TENT5A,
TENT5B, TENT5C, TENT5D, TEP1, TEPSIN, TERB1, TERF1, TERF2, TERF2IP, TERT, TES, TESC, TESK1, TESK2, TESMIN, TESPA1, TET1, TET2, TET3, TEX10, TEX14, TEX19, TEX2, TEX22, TEX261,
TEX264, TEX30, TEX38, TEX52, TEX54, TEX9, TFAM, TFAP2A, TFAP2C, TFAP2E, TFAP4, TFB1M, TFB2M, TFCP2, TFCP2L1, TFDP1, TFDP2, TFE3, TFEB, TFEC, TFG, TFIP11, TFPI, TFPT, TFR2,
TFRC, TGDS, TGFA, TGFB1, TGFB1I1, TGFB2, TGFB3, TGFBI, TGFBR1, TGFBR2, TGFBR3, TGFBR3L, TGFBRAP1, TGIF1, TGIF2, TGIF2-RAB5IF, TGM2, TGOLN2, TGS1, THADA, THAP1, THAP10, THAP11, THAP12, THAP2,
THAP3, THAP4, THAP5, THAP6, THAP7, THAP8, THAP9, THBS1, THBS3, THBS4, THEM4, THEM5, THEM6, THEMIS, THEMIS2, THG1L, THNSL1, THNSL2, THOC1, THOC2, THOC3, THOC5, THOC6, THOC7, THOP1,
THRA, THRAP3, THRB, THSD4, THTPA, THUMPD1, THUMPD2, THUMPD3, THY1, THYN1, TIA1, TIAL1, TIAM1, TIAM2, TICAM1, TICAM2, TICRR, TIFA, TIGAR, TIGD1, TIGD2, TIGD3, TIGD4, TIGD5, TIGD6,
TIGD7, TIMCC, TIMELESS, TIMM10, TIMM10B, TIMM13, TIMM17A, TIMM17B, TIMM21, TIMM22, TIMM23, TIMM23B, TIMM29, TIMM44, TIMM50, TIMM8A, TIMM8B, TIMM9, TIMMDC1, TIMP1, TIMP2, TIMP3, TINAGL1, TINCR, TINF2,
TIPARP, TIPE1, TIPIN, TIPRL, TIRAP, TJAP1, TJP1, TJP2, TJP3, TK1, TK2, TKFC, TKT, TLCD1, TLCD2, TLCD3A, TLCD3B, TLCD4, TLCD4-RWDD3, TLCD5, TLDC2, TLE1, TLE2, TLE3, TLE4,
TLE5, TLE6, TLK1, TLK2, TLL1, TLL2, TLN1, TLN2, TLNRD1, TLR1, TLR10, TLR5, TLX3, TM2D1, TM2D2, TM2D3, TM4SF1, TM4SF19, TM7SF2, TM7SF3, TM9SF1, TM9SF2, TM9SF3, TM9SF4, TMA16,
TMA7, TMBIM1, TMBIM4, TMBIM6, TMC4, TMC5, TMC6, TMC7, TMC8, TMCC1, TMCC2, TMCC3, TMCO1, TMCO4, TMCO6, TMED1, TMED10, TMED2, TMED3, TMED4, TMED5, TMED7, TMED8, TMED9, TMEM101,
TMEM102, TMEM105, TMEM106A, TMEM106B, TMEM106C, TMEM107, TMEM109, TMEM11, TMEM116, TMEM117, TMEM120A, TMEM120B, TMEM121, TMEM123, TMEM125, TMEM126A, TMEM126B, TMEM127, TMEM128, TMEM129, TMEM131, TMEM131L, TMEM132A, TMEM132B, TMEM132D,
TMEM134, TMEM135, TMEM138, TMEM139, TMEM141, TMEM143, TMEM144, TMEM145, TMEM147, TMEM14A, TMEM14B, TMEM14C, TMEM14EP, TMEM150A, TMEM150B, TMEM150C, TMEM151A, TMEM154, TMEM156, TMEM158, TMEM160, TMEM161A, TMEM161B, TMEM164, TMEM165,
TMEM167A, TMEM167B, TMEM168, TMEM169, TMEM17, TMEM170A, TMEM170B, TMEM171, TMEM175, TMEM177, TMEM179B, TMEM18, TMEM182, TMEM183A, TMEM184A, TMEM184B, TMEM184C, TMEM185A, TMEM185B, TMEM186, TMEM187, TMEM190, TMEM191C, TMEM192, TMEM198,
TMEM200B, TMEM201, TMEM203, TMEM205, TMEM208, TMEM209, TMEM214, TMEM216, TMEM217, TMEM218, TMEM219, TMEM220, TMEM221, TMEM222, TMEM223, TMEM230, TMEM231, TMEM232, TMEM234, TMEM236, TMEM237, TMEM238, TMEM242, TMEM243, TMEM245,
TMEM247, TMEM248, TMEM25, TMEM250, TMEM253, TMEM254, TMEM255B, TMEM256, TMEM256-PLSCR3, TMEM258, TMEM259, TMEM260, TMEM263, TMEM265, TMEM266, TMEM267, TMEM268, TMEM272, TMEM33, TMEM35B, TMEM37, TMEM38A, TMEM38B, TMEM39A, TMEM39B,
TMEM40, TMEM41A, TMEM41B, TMEM42, TMEM43, TMEM44, TMEM45A, TMEM50A, TMEM50B, TMEM51, TMEM52, TMEM53, TMEM54, TMEM59, TMEM59L, TMEM60, TMEM61, TMEM62, TMEM63A, TMEM63B, TMEM63C, TMEM64, TMEM65, TMEM67, TMEM68,
TMEM69, TMEM70, TMEM71, TMEM74, TMEM74B, TMEM79, TMEM80, TMEM86A, TMEM86B, TMEM87A, TMEM87B, TMEM88, TMEM8B, TMEM9, TMEM91, TMEM92, TMEM94, TMEM97, TMEM98, TMEM9B, TMF1, TMLHE, TMOD1, TMOD3, TMOD4,
TMPO, TMPPE, TMPRSS3, TMPRSS9, TMSB10, TMSB15A, TMSB15B, TMSB4X, TMT1A, TMT1B, TMTC1, TMTC2, TMTC3, TMTC4, TMUB1, TMUB2, TMX1, TMX2, TMX3, TMX4, TNC, TNF, TNFAIP1, TNFAIP2, TNFAIP3,
TNFAIP8, TNFRSF10A, TNFRSF10B, TNFRSF10C, TNFRSF10D, TNFRSF11A, TNFRSF11B, TNFRSF12A, TNFRSF13C, TNFRSF14, TNFRSF18, TNFRSF19, TNFRSF1A, TNFRSF1B, TNFRSF21, TNFRSF25, TNFRSF6B, TNFSF10, TNFSF12, TNFSF13, TNFSF9, TNIK, TNIP1, TNIP2, TNK1,
TNK2, TNKS, TNKS2, TNNC2, TNNI3, TNNI3K, TNNT1, TNNT2, TNPO1, TNPO2, TNPO3, TNRC18, TNRC6A, TNRC6B, TNRC6C, TNS1, TNS2, TNS3, TNS4, TOB1, TOB2, TOE1, TOGARAM1, TOLLIP, TOM1,
TOM1L1, TOM1L2, TOMM20, TOMM20L, TOMM22, TOMM34, TOMM40, TOMM40L, TOMM5, TOMM6, TOMM7, TOMM70, TONSL, TOP1, TOP1MT, TOP2A, TOP2B, TOP3A, TOP3B, TOP6BL, TOPBP1, TOPORS, TOR1A, TOR1AIP1, TOR1AIP2,
TOR1B, TOR2A, TOR3A, TOR4A, TOX, TOX2, TOX4, TP53, TP53BP1, TP53BP2, TP53I11, TP53I13, TP53I3, TP53INP1, TP53INP2, TP53RK, TP53TG5, TP73, TPBG, TPBGL, TPCN1, TPCN2, TPD52, TPD52L1, TPD52L2,
TPGS1, TPGS2, TPI1, TPK1, TPM1, TPM2, TPM3, TPM4, TPMT, TPP1, TPP2, TPPP, TPPP3, TPR, TPRA1, TPRG1, TPRG1L, TPRKB, TPRN, TPST1, TPST2, TPT1, TPX2, TRA2A, TRA2B,
TRABD, TRABD2A, TRABD2B, TRADD, TRAF1, TRAF2, TRAF3, TRAF3IP2, TRAF3IP3, TRAF4, TRAF5, TRAF6, TRAF7, TRAFD1, TRAIP, TRAJ35, TRAJ49, TRAK1, TRAK2, TRAM1, TRAM1L1, TRAM2, TRANK1, TRAP1, TRAPPC1,
TRAPPC10, TRAPPC11, TRAPPC12, TRAPPC13, TRAPPC14, TRAPPC2, TRAPPC2B, TRAPPC2L, TRAPPC3, TRAPPC4, TRAPPC5, TRAPPC6A, TRAPPC6B, TRAPPC8, TRAPPC9, TRAT1, TRAV1-1, TRAV36DV7, TRBC2, TRBV10-3, TRBV13, TRBV19, TRBV20-1, TRBV7-2, TRBV7-3,
TRBV7-9, TRDMT1, TREML2, TRERF1, TREX1, TREX2, TRHDE, TRHR, TRIAP1, TRIB1, TRIB2, TRIB3, TRIM11, TRIM13, TRIM14, TRIM15, TRIM16, TRIM16L, TRIM17, TRIM2, TRIM21, TRIM22, TRIM23, TRIM24, TRIM25,
TRIM26, TRIM27, TRIM28, TRIM29, TRIM3, TRIM32, TRIM33, TRIM34, TRIM35, TRIM36, TRIM37, TRIM38, TRIM39, TRIM4, TRIM41, TRIM45, TRIM46, TRIM47, TRIM5, TRIM52, TRIM56, TRIM58, TRIM59, TRIM6, TRIM6-TRIM34,
TRIM62, TRIM65, TRIM68, TRIM69, TRIM7, TRIM72, TRIM73, TRIM8, TRIM9, TRIML2, TRIO, TRIOBP, TRIP10, TRIP11, TRIP12, TRIP13, TRIP4, TRIP6, TRIQK, TRIR, TRIT1, TRMO, TRMT1, TRMT10A, TRMT10B,
TRMT10C, TRMT11, TRMT112, TRMT13, TRMT1L, TRMT2A, TRMT2B, TRMT44, TRMT5, TRMT6, TRMT61A, TRMT61B, TRMU, TRNAU1AP, TRNP1, TRNT1, TROAP, TRPA1, TRPC1, TRPC4AP, TRPM2, TRPM4, TRPM6, TRPM7, TRPS1,
TRPT1, TRPV2, TRPV3, TRPV4, TRPV6, TRRAP, TRUB1, TRUB2, TSACC, TSC1, TSC2, TSC22D1, TSC22D2, TSC22D3, TSC22D4, TSEN15, TSEN2, TSEN34, TSEN54, TSFM, TSG101, TSGA10, TSHR, TSHZ1, TSHZ3,
TSKU, TSLIG1, TSLIG2, TSLIG3A, TSLIG3B, TSLIG3C, TSN, TSNARE1, TSNAX, TSNAX-DISC1, TSNAXIP1, TSPAN1, TSPAN10, TSPAN12, TSPAN13, TSPAN14, TSPAN15, TSPAN17, TSPAN18, TSPAN19, TSPAN2, TSPAN3, TSPAN31, TSPAN33, TSPAN4,
TSPAN5, TSPAN6, TSPAN7, TSPAN8, TSPAN9, TSPO, TSPOAP1, TSPYL1, TSPYL2, TSPYL4, TSPYL5, TSR1, TSR2, TSR3, TSSC4, TSSK2, TSSK3, TSSK6, TST, TSTD1, TSTD2, TSTD3P, TTBK1, TTBK2, TTC1,
TTC12, TTC13, TTC14, TTC16, TTC17, TTC19, TTC21A, TTC21B, TTC22, TTC23, TTC24, TTC27, TTC28, TTC3, TTC31, TTC32, TTC33, TTC38, TTC39A, TTC39B, TTC39C, TTC4, TTC5, TTC6, TTC7A,
TTC7B, TTC8, TTC9, TTC9C, TTF1, TTF2, TTI1, TTI2, TTK, TTL, TTLL1, TTLL11, TTLL12, TTLL13, TTLL3, TTLL4, TTLL5, TTLL6, TTLL7, TTLL9, TTPA, TTPAL, TTYH1, TTYH2, TTYH3,
TUB, TUBA1A, TUBA1B, TUBA1C, TUBA3C, TUBA4A, TUBAL3, TUBB, TUBB2A, TUBB2B, TUBB3, TUBB4A, TUBB4B, TUBB6, TUBB8, TUBD1, TUBE1, TUBG1, TUBG2, TUBGCP2, TUBGCP3, TUBGCP4, TUBGCP5, TUBGCP6, TUFM,
TUFT1, TULP3, TULP4, TUSC1, TUSC2, TUSC3, TUT1, TUT4, TUT7, TVP23B, TVP23C, TWF1, TWF2, TWIST2, TWNK, TWSG1, TXLNA, TXLNG, TXN, TXN2, TXNDC11, TXNDC12, TXNDC15, TXNDC16, TXNDC17,
TXNDC5, TXNDC9, TXNIP, TXNL1, TXNL4A, TXNL4B, TXNRD1, TXNRD2, TXNRD3, TYK2, TYMP, TYMS, TYRO3, TYSND1, TYW1, TYW1B, TYW2, TYW3, TYW5, TZMP1, U2AF1L4, U2AF2, U2SURP, UACA, UAP1,
UAP1L1, UBA1, UBA2, UBA3, UBA5, UBA52, UBA6, UBA7, UBAC1, UBAC2, UBALD1, UBALD2, UBAP1, UBAP2, UBAP2L, UBASH3A, UBASH3B, UBB, UBC, UBE2A, UBE2B, UBE2C, UBE2D1, UBE2D2, UBE2D3,
UBE2D4, UBE2E1, UBE2E2, UBE2E3, UBE2F, UBE2F-SCLY, UBE2G1, UBE2G2, UBE2H, UBE2I, UBE2J1, UBE2J2, UBE2K, UBE2L3, UBE2L5, UBE2L6, UBE2M, UBE2N, UBE2O, UBE2Q1, UBE2Q2, UBE2R2, UBE2S, UBE2T, UBE2V1,
UBE2V2, UBE2W, UBE2Z, UBE3A, UBE3B, UBE3C, UBE3D, UBE4A, UBE4B, UBFD1, UBIAD1, UBL4A, UBL5, UBL7, UBN1, UBN2, UBOX5, UBP1, UBQLN1, UBQLN2, UBQLN4, UBR1, UBR2, UBR3, UBR4,
UBR5, UBR7, UBTD1, UBTD2, UBTF, UBXN1, UBXN11, UBXN2A, UBXN2B, UBXN4, UBXN6, UBXN7, UBXN8, UCHL3, UCHL5, UCK1, UCK2, UCKL1, UCN, UCN2, UCP2, UEVLD, UFC1, UFD1, UFL1,
UFM1, UFSP1, UFSP2, UGCG, UGDH, UGGT1, UGGT2, UGP2, UGT3A2, UGT8, UHMK1, UHRF1, UHRF2, UIMC1, ULBP1, ULBP2, ULBP3, ULK1, ULK2, ULK3, ULK4, UMAD1, UMODL1, UMPS, UNC119,
UNC119B, UNC13A, UNC13B, UNC13D, UNC45A, UNC50, UNC5A, UNC5B, UNC5CL, UNC79, UNC93B1, UNG, UNK, UNKL, UPF1, UPF2, UPF3A, UPF3B, UPK1A, UPK1B, UPK2, UPK3A, UPK3BL1, UPP1, UPP2,
UPRT, UQCC1, UQCC2, UQCC3, UQCC4, UQCC5, UQCC6, UQCR10, UQCR11, UQCRB, UQCRC1, UQCRC2, UQCRH, UQCRQ, URB1, URB2, URGCP, URGCP-MRPS24, URI1, URM1, UROD, UROS, USB1, USE1, USF1,
USF2, USF3, USH1C, USH1G, USHBP1, USO1, USP1, USP10, USP11, USP12, USP13, USP14, USP15, USP16, USP18, USP19, USP2, USP20, USP21, USP22, USP24, USP25, USP27X, USP28, USP3,
USP30, USP31, USP32, USP33, USP34, USP35, USP36, USP37, USP38, USP39, USP4, USP40, USP42, USP43, USP44, USP45, USP46, USP47, USP48, USP49, USP5, USP51, USP53, USP54, USP6NL,
USP7, USP8, USP9X, USPL1, UST, UTP11, UTP14A, UTP15, UTP18, UTP20, UTP23, UTP25, UTP3, UTP4, UTP6, UTRN, UTS2B, UTY, UVRAG, UVSSA, UXS1, UXT, VAC14, VAMP1, VAMP2,
VAMP3, VAMP4, VAMP7, VAMP8, VANGL1, VANGL2, VAPA, VAPB, VARS1, VARS2, VASH1, VASH2, VASN, VASP, VAT1, VAV1, VAV2, VAV3, VAX2, VBP1, VCAN, VCF1, VCF2, VCL, VCP,
VCPIP1, VCPKMT, VCX, VDAC1, VDAC2, VDAC3, VDR, VEGFA, VEGFB, VEPH1, VEZF1, VEZT, VGF, VGLL4, VHL, VHLL, VILL, VIM, VIPAS39, VIPR1, VIRMA, VKORC1, VKORC1L1, VLDLR, VMA12,
VMA21, VMA22, VMAC, VMP1, VOPP1, VPS11, VPS13A, VPS13B, VPS13C, VPS13D, VPS16, VPS18, VPS25, VPS26A, VPS26B, VPS26C, VPS28, VPS29, VPS33A, VPS33B, VPS35, VPS35L, VPS36, VPS37A, VPS37B,
VPS37C, VPS37D, VPS39, VPS41, VPS45, VPS4A, VPS4B, VPS50, VPS51, VPS52, VPS53, VPS54, VPS72, VPS8, VPS9D1, VRK1, VRK2, VRK3, VRTN, VSIG10, VSIG10L, VSIG8, VSIR, VSNL1, VTA1,
VTI1A, VTI1B, VTN, VWA1, VWA5A, VWA5B2, VWA7, VWA8, VWCE, VWDE, WAC, WAPL, WARS1, WARS2, WAS, WASF1, WASF2, WASF3, WASHC2A, WASHC2C, WASHC3, WASHC4, WASHC5, WASL, WBP1,
WBP11, WBP1L, WBP2, WBP2NL, WBP4, WDCP, WDFY1, WDFY2, WDFY3, WDHD1, WDPCP, WDR1, WDR11, WDR12, WDR13, WDR17, WDR18, WDR19, WDR20, WDR24, WDR25, WDR26, WDR27, WDR3, WDR31,
WDR33, WDR35, WDR36, WDR37, WDR38, WDR4, WDR41, WDR43, WDR44, WDR45, WDR45B, WDR46, WDR47, WDR48, WDR5, WDR53, WDR54, WDR55, WDR59, WDR5B, WDR6, WDR62, WDR7, WDR70, WDR73,
WDR74, WDR75, WDR76, WDR77, WDR81, WDR82, WDR83, WDR83OS, WDR87, WDR89, WDR90, WDR91, WDR93, WDR97, WDSUB1, WDTC1, WEE1, WFDC1, WFDC3, WFDC5, WFIKKN1, WFS1, WHAMM, WHR1, WHRN,
WIPF1, WIPF2, WIPF3, WIPI1, WIPI2, WIZ, WLS, WNK1, WNK2, WNK3, WNK4, WNT1, WNT10A, WNT10B, WNT11, WNT16, WNT2B, WNT3A, WNT4, WNT5A, WNT7A, WNT7B, WNT9A, WRAP53, WRAP73,
WRN, WRNIP1, WSB1, WSB2, WT1, WTAP, WTIP, WWC1, WWC2, WWC3, WWOX, WWP1, WWP2, WWTR1, XAB2, XAGE5, XBP1, XIAP, XK, XKR4, XKR5, XKR6, XKR9, XKRX, XPA,
XPC, XPNPEP1, XPNPEP3, XPO1, XPO4, XPO5, XPO6, XPO7, XPOT, XPR1, XRCC1, XRCC2, XRCC3, XRCC4, XRCC5, XRCC6, XRN1, XRN2, XRRA1, XTBD1, XXYLT1, XYLB, XYLT2, YAE1, YAF2,
YAP1, YARS1, YARS2, YBEY, YBX1, YBX3, YDJC, YEATS2, YEATS4, YES1, YIF1A, YIF1B, YIPF1, YIPF2, YIPF3, YIPF4, YIPF5, YIPF6, YIPF7, YJEFN3, YJU2, YJU2B, YKT6, YLPM1, YME1L1,
YOD1, YPEL1, YPEL2, YPEL3, YPEL4, YPEL5, YRDC, YTHDC1, YTHDC2, YTHDF1, YTHDF2, YTHDF3, YWHAB, YWHAE, YWHAG, YWHAH, YWHAQ, YWHAZ, YY1, YY1AP1, ZACN, ZAP70, ZAR1L, ZBBX, ZBED1,
ZBED11, ZBED2, ZBED3, ZBED4, ZBED5, ZBED6, ZBED8, ZBED8L, ZBTB1, ZBTB10, ZBTB11, ZBTB12, ZBTB14, ZBTB17, ZBTB18, ZBTB2, ZBTB20, ZBTB21, ZBTB22, ZBTB24, ZBTB25, ZBTB26, ZBTB3, ZBTB33, ZBTB34,
ZBTB35, ZBTB37, ZBTB38, ZBTB39, ZBTB4, ZBTB40, ZBTB41, ZBTB42, ZBTB43, ZBTB44, ZBTB45, ZBTB47, ZBTB48, ZBTB49, ZBTB5, ZBTB6, ZBTB7A, ZBTB7B, ZBTB7C, ZBTB8A, ZBTB9, ZC2HC1A, ZC2HC1C, ZC3H10, ZC3H11A,
ZC3H12A, ZC3H12C, ZC3H13, ZC3H14, ZC3H15, ZC3H18, ZC3H3, ZC3H4, ZC3H6, ZC3H7A, ZC3H7B, ZC3H8, ZC3HAV1, ZC3HAV1L, ZC3HC1, ZC4H2, ZCCHC10, ZCCHC14, ZCCHC17, ZCCHC2, ZCCHC24, ZCCHC4, ZCCHC7, ZCCHC8, ZCCHC9,
ZCRB1, ZCWPW1, ZCWPW2, ZDBF2, ZDHHC1, ZDHHC11, ZDHHC12, ZDHHC13, ZDHHC14, ZDHHC15, ZDHHC16, ZDHHC17, ZDHHC18, ZDHHC2, ZDHHC20, ZDHHC21, ZDHHC23, ZDHHC24, ZDHHC3, ZDHHC4, ZDHHC5, ZDHHC6, ZDHHC7, ZDHHC8, ZDHHC9,
ZEB1, ZEB2, ZER1, ZFAND1, ZFAND2A, ZFAND2B, ZFAND3, ZFAND4, ZFAND5, ZFAND6, ZFAT, ZFC3H1, ZFHX2, ZFHX3, ZFHX4, ZFP1, ZFP14, ZFP2, ZFP28, ZFP3, ZFP30, ZFP36, ZFP36L1, ZFP36L2, ZFP37,
ZFP41, ZFP62, ZFP64, ZFP69, ZFP69B, ZFP82, ZFP90, ZFP91, ZFP91-CNTF, ZFPL1, ZFPM1, ZFPM2, ZFR, ZFTA, ZFTRAF1, ZFX, ZFY, ZFYVE1, ZFYVE16, ZFYVE19, ZFYVE21, ZFYVE26, ZFYVE27, ZFYVE28, ZFYVE9,
ZGPAT, ZGRF1, ZHX1, ZHX1-C8orf76, ZHX2, ZHX3, ZIC2, ZIK1, ZIM2, ZKSCAN1, ZKSCAN2, ZKSCAN3, ZKSCAN4, ZKSCAN5, ZKSCAN8, ZMAT1, ZMAT2, ZMAT3, ZMAT5, ZMIZ1, ZMIZ2, ZMPSTE24, ZMYM1, ZMYM2, ZMYM3,
ZMYM4, ZMYM5, ZMYM6, ZMYND10, ZMYND11, ZMYND12, ZMYND15, ZMYND19, ZMYND8, ZNF10, ZNF100, ZNF101, ZNF106, ZNF107, ZNF112, ZNF114, ZNF117, ZNF12, ZNF121, ZNF133, ZNF134, ZNF135, ZNF136, ZNF138, ZNF14,
ZNF140, ZNF142, ZNF143, ZNF146, ZNF148, ZNF155, ZNF16, ZNF160, ZNF165, ZNF169, ZNF17, ZNF174, ZNF175, ZNF177, ZNF18, ZNF180, ZNF181, ZNF182, ZNF184, ZNF185, ZNF189, ZNF19, ZNF195, ZNF197, ZNF2,
ZNF20, ZNF200, ZNF202, ZNF205, ZNF207, ZNF211, ZNF212, ZNF213, ZNF214, ZNF215, ZNF217, ZNF219, ZNF221, ZNF222, ZNF223, ZNF224, ZNF225, ZNF226, ZNF227, ZNF23, ZNF230, ZNF232, ZNF233, ZNF234, ZNF235,
ZNF236, ZNF239, ZNF24, ZNF248, ZNF25, ZNF250, ZNF251, ZNF253, ZNF254, ZNF256, ZNF257, ZNF26, ZNF260, ZNF263, ZNF264, ZNF266, ZNF267, ZNF268, ZNF273, ZNF274, ZNF275, ZNF276, ZNF277, ZNF28, ZNF280A,
ZNF280B, ZNF280C, ZNF280D, ZNF281, ZNF282, ZNF283, ZNF284, ZNF286A, ZNF286B, ZNF287, ZNF292, ZNF296, ZNF3, ZNF30, ZNF300, ZNF302, ZNF304, ZNF311, ZNF316, ZNF317, ZNF318, ZNF319, ZNF32, ZNF320, ZNF321P,
ZNF322, ZNF324, ZNF324B, ZNF326, ZNF329, ZNF331, ZNF333, ZNF335, ZNF337, ZNF33A, ZNF33B, ZNF34, ZNF341, ZNF343, ZNF345, ZNF346, ZNF347, ZNF35, ZNF350, ZNF354A, ZNF354B, ZNF354C, ZNF358, ZNF362, ZNF365,
ZNF367, ZNF37A, ZNF382, ZNF383, ZNF384, ZNF385A, ZNF385C, ZNF391, ZNF394, ZNF395, ZNF396, ZNF397, ZNF398, ZNF404, ZNF407, ZNF408, ZNF41, ZNF410, ZNF414, ZNF415, ZNF416, ZNF417, ZNF418, ZNF419, ZNF420,
ZNF425, ZNF426, ZNF428, ZNF429, ZNF43, ZNF430, ZNF431, ZNF432, ZNF433, ZNF436, ZNF438, ZNF439, ZNF44, ZNF440, ZNF441, ZNF442, ZNF443, ZNF444, ZNF445, ZNF446, ZNF449, ZNF45, ZNF451, ZNF460, ZNF461,
ZNF462, ZNF467, ZNF468, ZNF473, ZNF48, ZNF480, ZNF483, ZNF484, ZNF485, ZNF486, ZNF487, ZNF488, ZNF490, ZNF491, ZNF492, ZNF493, ZNF496, ZNF497, ZNF500, ZNF501, ZNF502, ZNF503, ZNF506, ZNF507, ZNF510,
ZNF511, ZNF511-PRAP1, ZNF512, ZNF512B, ZNF513, ZNF514, ZNF516, ZNF517, ZNF518A, ZNF518B, ZNF519, ZNF521, ZNF524, ZNF525, ZNF526, ZNF527, ZNF528, ZNF529, ZNF530, ZNF532, ZNF536, ZNF540, ZNF543, ZNF544, ZNF546,
ZNF547, ZNF548, ZNF549, ZNF550, ZNF551, ZNF552, ZNF554, ZNF555, ZNF556, ZNF557, ZNF558, ZNF559, ZNF561, ZNF562, ZNF563, ZNF564, ZNF565, ZNF566, ZNF567, ZNF568, ZNF569, ZNF57, ZNF570, ZNF571, ZNF572,
ZNF573, ZNF574, ZNF575, ZNF576, ZNF577, ZNF579, ZNF580, ZNF581, ZNF582, ZNF583, ZNF584, ZNF585A, ZNF585B, ZNF586, ZNF587, ZNF587B, ZNF589, ZNF592, ZNF593, ZNF594, ZNF595, ZNF596, ZNF597, ZNF598, ZNF599,
ZNF600, ZNF605, ZNF606, ZNF607, ZNF608, ZNF609, ZNF610, ZNF611, ZNF613, ZNF614, ZNF615, ZNF616, ZNF618, ZNF619, ZNF620, ZNF621, ZNF622, ZNF623, ZNF624, ZNF626, ZNF627, ZNF628, ZNF629, ZNF630, ZNF638,
ZNF639, ZNF641, ZNF644, ZNF646, ZNF649, ZNF652, ZNF653, ZNF654, ZNF655, ZNF658, ZNF66, ZNF662, ZNF664, ZNF665, ZNF667, ZNF668, ZNF669, ZNF670, ZNF670-ZNF695, ZNF671, ZNF672, ZNF674, ZNF675, ZNF677, ZNF678,
ZNF680, ZNF681, ZNF682, ZNF684, ZNF687, ZNF688, ZNF689, ZNF69, ZNF691, ZNF692, ZNF695, ZNF696, ZNF697, ZNF699, ZNF7, ZNF70, ZNF700, ZNF701, ZNF703, ZNF704, ZNF706, ZNF707, ZNF708, ZNF709, ZNF71,
ZNF710, ZNF711, ZNF713, ZNF714, ZNF717, ZNF718, ZNF721, ZNF724, ZNF726, ZNF730, ZNF736, ZNF737, ZNF738, ZNF74, ZNF740, ZNF746, ZNF747, ZNF749, ZNF75A, ZNF75D, ZNF76, ZNF761, ZNF764, ZNF765, ZNF766,
ZNF768, ZNF77, ZNF770, ZNF771, ZNF772, ZNF773, ZNF774, ZNF775, ZNF776, ZNF777, ZNF778, ZNF780A, ZNF780B, ZNF781, ZNF782, ZNF783, ZNF784, ZNF785, ZNF786, ZNF787, ZNF788P, ZNF789, ZNF79, ZNF790, ZNF791,
ZNF792, ZNF799, ZNF8, ZNF800, ZNF805, ZNF808, ZNF81, ZNF813, ZNF814, ZNF816, ZNF821, ZNF823, ZNF827, ZNF829, ZNF83, ZNF830, ZNF836, ZNF837, ZNF839, ZNF84, ZNF841, ZNF843, ZNF844, ZNF845, ZNF846,
ZNF85, ZNF850, ZNF852, ZNF860, ZNF862, ZNF865, ZNF875, ZNF878, ZNF879, ZNF888, ZNF891, ZNF91, ZNF92, ZNF93, ZNFX1, ZNG1A, ZNG1B, ZNG1C, ZNG1E, ZNHIT1, ZNHIT2, ZNHIT3, ZNHIT6, ZNRD2, ZNRF1,
ZNRF2, ZNRF3, ZP3, ZPR1, ZRANB2, ZRANB3, ZRSR2, ZSCAN10, ZSCAN12, ZSCAN16, ZSCAN18, ZSCAN2, ZSCAN20, ZSCAN21, ZSCAN22, ZSCAN23, ZSCAN25, ZSCAN26, ZSCAN29, ZSCAN30, ZSCAN31, ZSCAN32, ZSCAN5A, ZSCAN9, ZSWIM1,
ZSWIM3, ZSWIM4, ZSWIM6, ZSWIM7, ZSWIM8, ZSWIM9, ZUP1, ZW10, ZWILCH, ZWINT, ZXDB, ZXDC, ZYG11A, ZYG11B, ZYX, ZZEF1, ZZZ3
